Organism: Homo sapiens
Source: Harmonizome dataset Kinase Library Tyrosine Kinome Atlas
Set type: kinase
Association: substrate-kinase associations from high-thorughput and low-thoroughput phosphoproteomics data
Measurement: protein expression by mass spectrometry

Genes (100):
TWF1, RIPOR3, UNG, KAZN, PTPRB, PHLDB3, RIC1, CENPE, TRIP11, TES, MRTFB, SH2D1B, RALGPS2, CKS1B, FCHO1, COPB2, GRAMD4, LRP4, SIPA1L1, SH2D3C, GREB1, ALOX5, FHIT, IRF1, ARRDC3,
NOLC1, CLMP, PM20D2, RGS10, PAICS, MAGED2, COG3, F5, PLPPR4, KMT5A, FKBP5, TCF25, SNX14, NUF2, MND1, CNBD2, FPR2, TWF2, RPS10-NUDT3, RPS10, CTCF, NEK9, RGS14, STING1, TESPA1,
DLG3, MALL, STARD13, THOC2, MCRIP1, SLC39A3, OR8B4, KCNN1, ZNF143, UBE2E3, UBE2E2, UBE2E1, NAV1, TCHP, VPS28, SPECC1, SCAF8, WWP2, MREG, FAM168A, CMKLR1, RGS19, SLC7A6, CCSER1, GCSAML,
AFG2B, CCDC18, EMG1, APEX2, ASPM, PCGF1, ALMS1, RASAL2, LIFR, PHKB, CHRNB1, RIOK1, ATXN1, KLC3, EARS2, PPBP, PLXDC2, THRB, KAT2B, GPM6A, LGALS1, FCRL4, TLK1, PEBP1, ARHGEF15

Gene set: TIE2
